# Fat-macrophage

Organism: Homo sapiens
Source: Harmonizome dataset Tabula Sapiens Gene-Cell Associations
Set type: cell type
Association: gene-cell type associations by differential expression of gene across cell types
Measurement: gene expression by RNA-seq

macrophage from fat associated with CL_0000235 (Tabula Sapiens)

Genes (100):
HSPA1L, CPM, DNAJA4, STAB1, FOLR2, P2RY14, MAN1A1, MERTK, SCN9A, RNASE1, FCGR2B, SLC18B1, PMFBP1, DNAH17, LGMN, F13A1, PLTP, MYO7A, LYVE1, MCOLN1, DAND5, MAFB, TCN2, RBPJ, TMEM236,
HTR2B, MRC1, PLXND1, PRSS36, C5AR2, NR4A2, ABL2, HFE, CMKLR1, SCN1B, FCGRT, MYO5A, CD209, CD200R1, CSF1R, LILRB5, SLC36A1, SH2B3, GAA, SESN1, CD84, EBI3, COLEC12, KDM6B, TMEM106A,
GSDMA, CD163, ICAM4, MS4A4E, CLEC10A, CTSB, CSGALNACT1, SGMS1, NHLH1, GABRB2, TTYH3, GDF9, ABCA1, ICAM5, DENND4C, MS4A14, PLEK, SPDYA, IL13RA1, COLGALT1, AP2A2, SLC25A44, GPR34, NKRF, CCRL2,
NCR3LG1, HSPH1, IQGAP2, EMB, THBS1, ANKH, TRIM72, DNAJC14, DHRS9, TRIM14, SLC22A14, WWP1, PPM1N, NINJ1, ATP8B3, HIPK4, RASGEF1B, CD68, TFRC, CD302, MTSS1, UNC93B1, PLEKHO2, ARSB, MAF
